# caveola

Organism: Gallus gallus
Source: Gene Ontology annotations
Aspect: cellular component
Evidence codes: IBA biological aspect of ancestor; IDA direct assay; IEA electronic annotation; ISA sequence alignment; ISS sequence or structural similarity

A membrane raft that forms small pit, depression, or invagination that communicates with the outside of a cell and extends inward, indenting the cytoplasm and the cell membrane. Examples include flask-shaped invaginations of the plasma membrane in adipocytes associated with caveolin proteins, and minute pits or incuppings of the cell membrane formed during pinocytosis. Caveolae may be pinched off to form free vesicles within the cytoplasm.

Genes annotated directly (6):
- BVES (blood vessel epicardial substance): located in, IEA; ISS
- CAV1 (caveolin 1): is active in, IBA | located in, IDA PMID:15272054; IEA
- CD36 (CD36 molecule): is active in, IBA
- SMPD2 (sphingomyelin phosphodiesterase 2): is active in, IBA
- TGFBR2 (transforming growth factor beta receptor 2): located in, ISA PMID:8167376
- VDR (vitamin D (1,25- dihydroxyvitamin D3) receptor): located in, IDA PMID:15272054

Genes annotated directly: located in, IEA (25):
- A0A8V0Z6Z5
- ADCY8 (adenylate cyclase 8)
- ADRA1B (adrenoceptor alpha 1B)
- ADRA1D (adrenoceptor alpha 1D)
- AQP1 (aquaporin 1)
- CDH15 (cadherin 15)
- DLC1 (DLC1 Rho GTPase activating protein)
- ENTPD1 (ectonucleoside triphosphate diphosphohydrolase 1)
- HCK (HCK proto-oncogene, Src family tyrosine kinase)
- HTR2A (5-hydroxytryptamine receptor 2A)
- INSR (insulin receptor)
- JAK2 (Janus kinase 2)
- KCNMA1 (potassium calcium-activated channel subfamily M alpha 1)
- KIF18A (kinesin family member 18A)
- LIPE (lipase E, hormone sensitive type)
- LOC107049991 (EH domain-containing protein 2-like)
- LOC107051846 (uncharacterized LOC107051846)
- NOS3 (nitric oxide synthase 3)
- PACSIN2 (protein kinase C and casein kinase substrate in neurons 2)
- PLPP1 (phospholipid phosphatase 1)
- PLPP2 (phospholipid phosphatase 2)
- PTCH1 (patched 1)
- SRC (SRC proto-oncogene, non-receptor tyrosine kinase)
- TFPI (tissue factor pathway inhibitor)
- TRPC4 (transient receptor potential cation channel subfamily C member 4)

Genes annotated directly: colocalizes with, IEA (6):
BMPR1A, BMPR2, LRP6, NOS1, NOS1AP, SMO

Genes annotated directly: is active in, IBA | located in, IEA (7):
PRKCDBP LRP8 MURC CAV3 SCARB1 PTRF CAV2

Further genes annotated to more specific terms (5):
CBL, CDH1, CTNNA1, CTNNB1, LRRK2

Identifier: GO:0005901
Synonyms: caveolae
Parent terms: is a plasma membrane raft
Child terms with annotated genes: caveolar macromolecular signaling complex (2); flotillin complex (4); caveola neck (1)
